# oncostatin-M receptor activity (GO:0004924)

Organism: Homo sapiens
Source: miEAA, GO Annotations indirect mature

microRNAs (189):
hsa-miR-1-3p, hsa-miR-100-3p, hsa-miR-101-3p, hsa-miR-103a-2-5p, hsa-miR-1183, hsa-miR-1208, hsa-miR-1228-3p, hsa-miR-1252-3p, hsa-miR-125a-5p, hsa-miR-125b-5p, hsa-miR-1277-5p, hsa-miR-128-3p, hsa-miR-129-1-3p, hsa-miR-129-2-3p, hsa-miR-1296-5p, hsa-miR-1303, hsa-miR-132-3p, hsa-miR-134-5p, hsa-miR-142-3p, hsa-miR-144-3p, hsa-miR-181b-2-3p, hsa-miR-181b-3p, hsa-miR-184, hsa-miR-190a-3p, hsa-miR-190a-5p,
hsa-miR-190b-5p, hsa-miR-192-5p, hsa-miR-203a-3p, hsa-miR-20b-3p, hsa-miR-21-5p, hsa-miR-2110, hsa-miR-212-3p, hsa-miR-215-5p, hsa-miR-216a-3p, hsa-miR-219b-3p, hsa-miR-223-3p, hsa-miR-223-5p, hsa-miR-2355-3p, hsa-miR-24-3p, hsa-miR-25-3p, hsa-miR-25-5p, hsa-miR-26b-3p, hsa-miR-27a-3p, hsa-miR-27b-3p, hsa-miR-302c-3p, hsa-miR-302f, hsa-miR-30a-5p, hsa-miR-30b-5p, hsa-miR-30c-5p, hsa-miR-30d-5p,
hsa-miR-30e-5p, hsa-miR-3118, hsa-miR-3120-3p, hsa-miR-3130-3p, hsa-miR-3137, hsa-miR-3150a-3p, hsa-miR-3164, hsa-miR-3177-5p, hsa-miR-3189-3p, hsa-miR-3192-5p, hsa-miR-32-5p, hsa-miR-329-3p, hsa-miR-331-5p, hsa-miR-335-5p, hsa-miR-340-5p, hsa-miR-342-3p, hsa-miR-3614-3p, hsa-miR-362-3p, hsa-miR-3622b-5p, hsa-miR-363-3p, hsa-miR-3658, hsa-miR-367-3p, hsa-miR-3681-3p, hsa-miR-3692-3p, hsa-miR-377-5p,
hsa-miR-3908, hsa-miR-3924, hsa-miR-3927-5p, hsa-miR-3941, hsa-miR-3942-5p, hsa-miR-4252, hsa-miR-4271, hsa-miR-4272, hsa-miR-4284, hsa-miR-4292, hsa-miR-4304, hsa-miR-4328, hsa-miR-4420, hsa-miR-4473, hsa-miR-449b-3p, hsa-miR-4501, hsa-miR-450a-2-3p, hsa-miR-451b, hsa-miR-455-3p, hsa-miR-4635, hsa-miR-4650-3p, hsa-miR-4661-5p, hsa-miR-4678, hsa-miR-4703-5p, hsa-miR-4720-3p,
hsa-miR-4725-3p, hsa-miR-4725-5p, hsa-miR-4729, hsa-miR-4760-3p, hsa-miR-4766-3p, hsa-miR-4778-5p, hsa-miR-4782-5p, hsa-miR-4785, hsa-miR-4789-5p, hsa-miR-4804-3p, hsa-miR-4804-5p, hsa-miR-488-5p, hsa-miR-493-3p, hsa-miR-499a-3p, hsa-miR-5003-3p, hsa-miR-5011-5p, hsa-miR-504-5p, hsa-miR-511-3p, hsa-miR-512-3p, hsa-miR-513a-5p, hsa-miR-516b-5p, hsa-miR-520f-3p, hsa-miR-526b-5p, hsa-miR-548a-5p, hsa-miR-548ab,
hsa-miR-548ad-5p, hsa-miR-548ae-5p, hsa-miR-548ak, hsa-miR-548am-5p, hsa-miR-548ap-5p, hsa-miR-548aq-5p, hsa-miR-548ar-5p, hsa-miR-548as-5p, hsa-miR-548au-5p, hsa-miR-548av-5p, hsa-miR-548ay-5p, hsa-miR-548b-5p, hsa-miR-548bb-5p, hsa-miR-548c-5p, hsa-miR-548d-5p, hsa-miR-548h-5p, hsa-miR-548i, hsa-miR-548j-5p, hsa-miR-548k, hsa-miR-548l, hsa-miR-548o-5p, hsa-miR-548p, hsa-miR-548w, hsa-miR-548y, hsa-miR-5589-3p,
hsa-miR-559, hsa-miR-5697, hsa-miR-5706, hsa-miR-590-3p, hsa-miR-603, hsa-miR-6073, hsa-miR-6074, hsa-miR-6083, hsa-miR-6086, hsa-miR-6126, hsa-miR-615-3p, hsa-miR-6499-3p, hsa-miR-6507-3p, hsa-miR-6516-5p, hsa-miR-653-3p, hsa-miR-658, hsa-miR-676-3p, hsa-miR-6760-3p, hsa-miR-6763-5p, hsa-miR-6780b-5p, hsa-miR-6791-5p, hsa-miR-6807-5p, hsa-miR-6810-5p, hsa-miR-6820-3p, hsa-miR-6857-5p,
hsa-miR-6864-5p, hsa-miR-6867-5p, hsa-miR-7-1-3p, hsa-miR-7-2-3p, hsa-miR-767-5p, hsa-miR-7852-3p, hsa-miR-7977, hsa-miR-8054, hsa-miR-8060, hsa-miR-8485, hsa-miR-892a, hsa-miR-92a-3p, hsa-miR-92b-3p, hsa-miR-98-5p
